Organism: Homo sapiens
Source: Harmonizome dataset Biocarta Pathways
Set type: pathway
Association: protein-pathway associations from curated pathways
Measurement: association by literature curation

Genes (14):
AKAP8, CCNB1, PRKAG1, NPY4R, H3-3A, PPP2R5D, DDX5, PRKACB, H3-3B, NCAPD2, CDK1, PRKAR2A, PRKAR2B, PRKACG

Gene set: akap95 role in mitosis and chromosome dynamics
Link: http://cgap.nci.nih.gov/Pathways/BioCarta/h_akap95Pathway
